contractures, pterygia, and variable skeletal fusions syndrome
Homo sapiens, GenCC gene-disease validity submissions

Identifier: MONDO:0020937

Genes (1):
- MYH3 (myosin heavy chain 3): strong (autosomal recessive, PanelApp Australia) PMID:18695058 PMID:21531865
